iModulon: TMAO iModulon
Species: Escherichia coli K-12 MG1655
Database: iModulonDB, dataset modulome
Regulator: NarL+TorR
Function: Trimethylamine N-oxide reduction under anaerobiosis
Category: Energy Metabolism
Overlap with the known regulon: precision 100%, recall 100%
Method: independent component analysis of an RNA expression compendium
Expression variance explained: 0.09%

Member genes:
- torC (b0996): cytochrome c menaquinol dehydrogenase TorC [Energy production and conversion]
- torA (b0997): trimethylamine N-oxide reductase 1 [Energy production and conversion]
- torD (b0998): trimethylamine-N-oxide reductase-specific chaperone [Post-translational modification, protein turnover,and chaperones]
